posterior endoderm (part 2 of 3)
Drosophila melanogaster, Alliance of Genome Resources curated wild-type expression

The posterior part of the endoderm from its invagination as part of the amnioproctodeal invagination during stage 7, until it becomes morphologically distinct from the hindgut primordium due to a epithelial-to-mesenchymal transition at the end of stage 10 (Reuter et al., 1993). This epithelial-to-mesenchymal transition is also the transition from posterior endoderm to posterior midgut primordium.

Identifier: FBbt:00005560
Synonyms: PMG; posterior midgut rudiment
Parent terms: is a developing embryonic structure; part of endoderm; part of stage 7 embryo; part of stage 8 embryo; part of early extended germ band embryo

Genes expressed here, continued:
- CG8960: (embryonic stage 10, RNA in situ); (embryonic stage 9, RNA in situ); 2 more
- CG9123: (embryonic stage 8, RNA in situ); (embryonic stage 7, RNA in situ); 2 more
- CG9135: (embryonic stage 7, RNA in situ); (embryonic stage 8, RNA in situ)
- CG9143 (uncharacterized protein): (embryonic stage 9, RNA in situ); (embryonic stage 10, RNA in situ)
- CG9302: (embryonic stage 8, RNA in situ); (embryonic stage 7, RNA in situ)
- CG9330: (embryonic stage 8, RNA in situ); (embryonic stage 7, RNA in situ); 2 more
- CG9346: (embryonic stage 8, RNA in situ); (embryonic stage 9, RNA in situ); 2 more
- CG9467: (embryonic stage 9, RNA in situ); (embryonic stage 10, RNA in situ)
- CG9630: (embryonic stage 9, RNA in situ); (embryonic stage 10, RNA in situ)
- CG9667: (embryonic stage 8, RNA in situ); (embryonic stage 9, RNA in situ); 2 more
- CG9799: (embryonic stage 7, RNA in situ); (embryonic stage 8, RNA in situ); 2 more
- CG9953: (embryonic stage 9, RNA in situ); (embryonic stage 10, RNA in situ); 2 more
- Chchd3: (embryonic stage 9, RNA in situ); (embryonic stage 10, RNA in situ)
- CHES-1-like: (embryonic stage 9, RNA in situ); (embryonic stage 10, RNA in situ)
- chk: (embryonic stage 8, RNA in situ); (embryonic stage 10, RNA in situ); 2 more
- CHOp24: (embryonic stage 7, RNA in situ); (embryonic stage 9, RNA in situ); 2 more
- Chrac-14: (embryonic stage 8, RNA in situ); (embryonic stage 7, RNA in situ); 2 more
- cib: (embryonic stage 8, RNA in situ); (embryonic stage 7, RNA in situ)
- Cip4: (embryonic stage 9, RNA in situ); (embryonic stage 8, RNA in situ); 2 more
- cl: (embryonic stage 8, RNA in situ); (embryonic stage 7, RNA in situ)
- ClpP: (embryonic stage 8, RNA in situ); (embryonic stage 10, RNA in situ); 2 more
- clu: (embryonic stage 7, RNA in situ); (embryonic stage 9, RNA in situ); 2 more
- cmb: (embryonic stage 10, RNA in situ); (embryonic stage 8, RNA in situ); 2 more
- Cnb: (embryonic stage 10, RNA in situ); (embryonic stage 9, RNA in situ)
- Coq8: (embryonic stage 9, RNA in situ); (embryonic stage 10, RNA in situ)
- coro: (embryonic stage 10, RNA in situ); (embryonic stage 7, RNA in situ); 2 more
- Cortactin: (embryonic stage 10, RNA in situ); (embryonic stage 8, RNA in situ); 2 more
- COX4 (Cytochrome c oxidase subunit 4): (embryonic stage 7, RNA in situ); (embryonic stage 10, RNA in situ); 2 more
- COX5B: (embryonic stage 10, RNA in situ); (embryonic stage 9, RNA in situ); 2 more
- COX7B: (embryonic stage 9, RNA in situ); (embryonic stage 8, RNA in situ); 2 more
- Cpr78Cb: (embryonic stage 7, RNA in situ); (embryonic stage 8, RNA in situ)
- Cpsf100 (Cleavage and polyadenylation specificity factor 100): (embryonic stage 7, RNA in situ); (embryonic stage 9, RNA in situ); 2 more
- Cpsf73: (embryonic stage 9, RNA in situ); (embryonic stage 10, RNA in situ); 2 more
- CrebA: (embryonic stage 10, RNA in situ); (embryonic stage 9, RNA in situ); 2 more
- crol: (embryonic stage 8, RNA in situ); (embryonic stage 9, RNA in situ); 2 more
- Csl4: (embryonic stage 7, RNA in situ); (embryonic stage 8, RNA in situ); 2 more
- CSN6: (embryonic stage 8, RNA in situ); (embryonic stage 7, RNA in situ); 2 more
- Cth: (embryonic stage 8, RNA in situ); (embryonic stage 7, RNA in situ)
- Ctps: (embryonic stage 8, RNA in situ); (embryonic stage 7, RNA in situ); 2 more
- Ctr9: (embryonic stage 10, RNA in situ); (embryonic stage 7, RNA in situ); 2 more
- Cul3: (embryonic stage 8, RNA in situ); (embryonic stage 10, RNA in situ); 2 more
- cwo: (embryonic stage 9, RNA in situ); (embryonic stage 10, RNA in situ)
- CYLD: (embryonic stage 7, immunohistochemistry) PMID:17553907
- Cyp12d1-d (Cytochrome P450 12d1 distal): (embryonic stage 10, RNA in situ); (embryonic stage 7, RNA in situ); 2 more
- Cyp12d1-p: (embryonic stage 8, RNA in situ); (embryonic stage 10, RNA in situ); 2 more
- Cyp305a1 (Cytochrome P450 305a1): (embryonic stage 10, RNA in situ); (embryonic stage 9, RNA in situ)
- cyp33 (cyclophilin-33): (embryonic stage 7, RNA in situ); (embryonic stage 8, RNA in situ); 2 more
- Cys: (embryonic stage 7, RNA in situ); (embryonic stage 8, RNA in situ)
- Cyt-b5: (embryonic stage 7, RNA in situ); (embryonic stage 8, RNA in situ); 2 more
- dbe: (embryonic stage 10, RNA in situ); (embryonic stage 7, RNA in situ); 2 more
- dco: (embryonic stage 9, RNA in situ); (embryonic stage 10, RNA in situ)
- Dcp-1: (embryonic stage 7, RNA in situ); (embryonic stage 10, RNA in situ); 2 more
- Delta: (embryonic stage 7, RNA in situ); (embryonic stage 9, RNA in situ); 2 more
- Desat1: (embryonic stage 9, RNA in situ); (embryonic stage 10, RNA in situ); 2 more
- Diap1: (embryonic stage 9, RNA in situ); (embryonic stage 10, RNA in situ); 2 more
- dind: (embryonic stage 10, RNA in situ); (embryonic stage 9, RNA in situ)
- Dlc90F: (embryonic stage 9, RNA in situ); (embryonic stage 10, RNA in situ)
- Dlip3: (embryonic stage 7, RNA in situ); (embryonic stage 8, RNA in situ)
- DNaseII: (embryonic stage 8, RNA in situ); (embryonic stage 9, RNA in situ); 2 more
- dock: (embryonic stage 10, RNA in situ); (embryonic stage 9, RNA in situ)
- Dp: (embryonic stage 8, RNA in situ); (embryonic stage 9, RNA in situ); 2 more
- Dp1: (embryonic stage 10, RNA in situ); (embryonic stage 7, RNA in situ); 2 more
- Dph1: (embryonic stage 9, RNA in situ); (embryonic stage 8, RNA in situ); 2 more
- Dph2: (embryonic stage 8, RNA in situ); (embryonic stage 7, RNA in situ); 2 more
- dpn: (embryonic stage 7, RNA in situ); (embryonic stage 9, RNA in situ); 2 more
- dpp: (embryonic stage 7, RNA in situ) PMID:8167377; (embryonic stage 8, RNA in situ) PMID:8167377
- Dred: (embryonic stage 9, RNA in situ); (embryonic stage 10, RNA in situ)
- drk: (embryonic stage 10, RNA in situ); (embryonic stage 7, RNA in situ); 2 more
- Dyrk2: (embryonic stage 9, RNA in situ); (embryonic stage 10, RNA in situ)
- E(spl)m2-BFM: (embryonic stage 9, RNA in situ); (embryonic stage 10, RNA in situ)
- E(spl)m8-HLH: (embryonic stage 10, RNA in situ); (embryonic stage 9, RNA in situ)
- e(y)3: (embryonic stage 7, RNA in situ); (embryonic stage 8, RNA in situ)
- E(z): (embryonic stage 9, RNA in situ); (embryonic stage 10, RNA in situ)
- E2f2: (embryonic stage 7, RNA in situ); (embryonic stage 10, RNA in situ); 2 more
- ebi: (embryonic stage 10, RNA in situ); (embryonic stage 9, RNA in situ)
- edl (ETS-domain lacking): (embryonic stage 10, RNA in situ); (embryonic stage 9, RNA in situ)
- eEF1delta: (embryonic stage 9, RNA in situ); (embryonic stage 10, RNA in situ)
- Egfrap: (embryonic stage 10, RNA in situ); (embryonic stage 7, RNA in situ); 2 more
- egg: (embryonic stage 9, RNA in situ); (embryonic stage 10, RNA in situ)
- Egm: (embryonic stage 9, RNA in situ); (embryonic stage 8, RNA in situ); 2 more
- eIF2γ: (embryonic stage 7, RNA in situ); (embryonic stage 8, RNA in situ); 2 more
- eIF3b: (embryonic stage 7, RNA in situ); (embryonic stage 8, RNA in situ); 2 more
- eIF3e: (embryonic stage 10, RNA in situ); (embryonic stage 7, RNA in situ); 2 more
- eIF3g1: (embryonic stage 7, RNA in situ); (embryonic stage 10, RNA in situ); 2 more
- eIF3j: (embryonic stage 7, RNA in situ); (embryonic stage 8, RNA in situ); 2 more
- Eip63E: (embryonic stage 10, RNA in situ); (embryonic stage 8, RNA in situ); 2 more
- EloB: (embryonic stage 10, RNA in situ); (embryonic stage 8, RNA in situ); 2 more
- Elp1: (embryonic stage 9, RNA in situ); (embryonic stage 10, RNA in situ)
- Elp2: (embryonic stage 10, RNA in situ); (embryonic stage 9, RNA in situ)
- Elp3: (embryonic stage 9, RNA in situ); (embryonic stage 7, RNA in situ); 2 more
- Elp4: (embryonic stage 10, RNA in situ); (embryonic stage 9, RNA in situ)
- emb: (embryonic stage 10, RNA in situ); (embryonic stage 7, RNA in situ); 2 more
- emc: (embryonic stage 9, RNA in situ); (embryonic stage 8, RNA in situ); 2 more
- emei: (embryonic stage 9, RNA in situ); (embryonic stage 7, RNA in situ); 2 more
- EndoG: (embryonic stage 10, RNA in situ); (embryonic stage 7, RNA in situ); 2 more
- esg: (embryonic stage 10, RNA in situ); (embryonic stage 10, RNA in situ) PMID:21382366; 2 more
- Etl1: (embryonic stage 9, RNA in situ); (embryonic stage 10, RNA in situ)
- exd (extradenticle): (embryonic stage 10, RNA in situ); (embryonic stage 8, RNA in situ); 2 more
- exex: (embryonic stage 10, RNA in situ); (embryonic stage 7, RNA in situ); 2 more
- f-cup: (embryonic stage 10, RNA in situ); (embryonic stage 9, RNA in situ)
- Fdx2: (embryonic stage 9, RNA in situ); (embryonic stage 10, RNA in situ)
- feo: (embryonic stage 9, RNA in situ); (embryonic stage 10, RNA in situ)
- Fer1HCH: (embryonic stage 10, RNA in situ); (embryonic stage 9, RNA in situ); 2 more
- Fkbp39: (embryonic stage 8, RNA in situ); (embryonic stage 9, RNA in situ); 2 more
- fkh (fork head): (embryonic stage 7, RNA in situ); (embryonic stage 8, RNA in situ); 2 more
- Flacc: (embryonic stage 9, RNA in situ); (embryonic stage 10, RNA in situ); 2 more
- flfl: (embryonic stage 8, RNA in situ); (embryonic stage 7, RNA in situ)
- for: (embryonic stage 8, RNA in situ); (embryonic stage 9, RNA in situ); 2 more
- frj: (embryonic stage 9, RNA in situ); (embryonic stage 8, RNA in situ); 2 more
- Gabat: (embryonic stage 8, RNA in situ); (embryonic stage 7, RNA in situ)
- Galt: (embryonic stage 10, RNA in situ); (embryonic stage 9, RNA in situ)
- Gart: (embryonic stage 10, RNA in situ); (embryonic stage 7, RNA in situ); 2 more
- GATAe: (embryonic stage 9, RNA in situ); (embryonic stage 10, RNA in situ); 2 more
- gb: (embryonic stage 7, RNA in situ); (embryonic stage 10, RNA in situ); 2 more
- Gcn5: (embryonic stage 8, RNA in situ); (embryonic stage 10, RNA in situ); 2 more
- GCS2alpha: (embryonic stage 10, RNA in situ); (embryonic stage 7, RNA in situ); 2 more
- Gdh: (embryonic stage 9, RNA in situ); (embryonic stage 10, RNA in situ)
- GEFmeso: (embryonic stage 10, RNA in situ); (embryonic stage 9, RNA in situ)
- gem: (embryonic stage 10, RNA in situ); (embryonic stage 9, RNA in situ)
- Gem2: (embryonic stage 7, RNA in situ); (embryonic stage 8, RNA in situ); 2 more
- Gfat2: (embryonic stage 7, RNA in situ); (embryonic stage 10, RNA in situ); 2 more
- GlcAT-P: (embryonic stage 10, RNA in situ); (embryonic stage 9, RNA in situ)
- Glg1: (embryonic stage 8, RNA in situ); (embryonic stage 7, RNA in situ); 2 more
- Glos: (embryonic stage 9, RNA in situ); (embryonic stage 8, RNA in situ); 2 more
- Glys: (embryonic stage 8, RNA in situ); (embryonic stage 9, RNA in situ); 2 more
- Gmd (GDP-mannose 4,6-dehydratase): (embryonic stage 8, RNA in situ); (embryonic stage 9, RNA in situ); 2 more
- Gmppa: (embryonic stage 10, RNA in situ); (embryonic stage 9, RNA in situ)
- Got1: (embryonic stage 10, RNA in situ); (embryonic stage 9, RNA in situ); 2 more
- Gpo1: (embryonic stage 9, RNA in situ); (embryonic stage 10, RNA in situ)
- Grip: (embryonic stage 9, RNA in situ); (embryonic stage 10, RNA in situ)
- Grp170: (embryonic stage 8, RNA in situ); (embryonic stage 7, RNA in situ)
- Grx5: (embryonic stage 9, RNA in situ); (embryonic stage 10, RNA in situ)
- GstD1 (Glutathione S transferase D1): (embryonic stage 9, RNA in situ); (embryonic stage 10, RNA in situ)
- GstD3: (embryonic stage 9, RNA in situ); (embryonic stage 10, RNA in situ)
- GstO2: (embryonic stage 9, RNA in situ); (embryonic stage 10, RNA in situ)
- GstS1: (embryonic stage 8, RNA in situ); (embryonic stage 9, RNA in situ); 2 more
- Hacd2 (3-hydroxyacyl-CoA dehydratase 2): (embryonic stage 7, RNA in situ); (embryonic stage 8, RNA in situ)
- halo: (embryonic stage 8, RNA in situ); (embryonic stage 7, RNA in situ)
- Hayan: (embryonic stage 9, RNA in situ); (embryonic stage 10, RNA in situ)
- HBS1: (embryonic stage 8, RNA in situ); (embryonic stage 7, RNA in situ)
- Hk (Hyperkinetic): (embryonic stage 9, RNA in situ); (embryonic stage 10, RNA in situ)
- hkb: (embryonic stage 8, RNA in situ); (embryonic stage 7, RNA in situ)
- Hpf1: (embryonic stage 9, RNA in situ); (embryonic stage 10, RNA in situ)
- Hph: (embryonic stage 8, RNA in situ); (embryonic stage 7, RNA in situ); 2 more
- Hsdl2: (embryonic stage 8, RNA in situ); (embryonic stage 10, RNA in situ); 2 more
- Hsp83: (embryonic stage 10, RNA in situ); (embryonic stage 9, RNA in situ)
- htk: (embryonic stage 9, RNA in situ); (embryonic stage 8, RNA in situ); 2 more
- Ibf2 (Insulator binding factor 2): (embryonic stage 10, RNA in situ); (embryonic stage 8, RNA in situ); 2 more
- Idgf4: (embryonic stage 8, RNA in situ); (embryonic stage 7, RNA in situ); 2 more
- Idgf6: (embryonic stage 10, RNA in situ); (embryonic stage 9, RNA in situ)
- IleRS: (embryonic stage 9, RNA in situ); (embryonic stage 10, RNA in situ)
- ImpE2 (Ecdysone-inducible gene E2): (embryonic stage 10, RNA in situ); (embryonic stage 7, RNA in situ); 2 more
- indra: (embryonic stage 10, RNA in situ); (embryonic stage 9, RNA in situ)
- IntS4: (embryonic stage 10, RNA in situ); (embryonic stage 9, RNA in situ)
- Inx3: (embryonic stage 9, RNA in situ); (embryonic stage 10, RNA in situ)
- Ip259: (embryonic stage 8, RNA in situ); (embryonic stage 10, RNA in situ); 2 more
- Ip6k: (embryonic stage 8, RNA in situ); (embryonic stage 7, RNA in situ)
- janA: (embryonic stage 10, RNA in situ); (embryonic stage 7, RNA in situ); 2 more
- jing: (embryonic stage 7, RNA in situ); (embryonic stage 8, RNA in situ)
- kat80: (embryonic stage 9, RNA in situ); (embryonic stage 10, RNA in situ)
- Kdm4A: (embryonic stage 8, RNA in situ); (embryonic stage 7, RNA in situ)
- Keap1: (embryonic stage 8, RNA in situ); (embryonic stage 7, RNA in situ); 2 more
- klu: (embryonic stage 9, RNA in situ); (embryonic stage 10, RNA in situ)
- kmr: (embryonic stage 8, RNA in situ); (embryonic stage 9, RNA in situ); 2 more
- koi: (embryonic stage 9, RNA in situ); (embryonic stage 8, RNA in situ); 2 more
- Kr: (embryonic stage 7, RNA in situ); (embryonic stage 8, RNA in situ)
- kri: (embryonic stage 9, RNA in situ); (embryonic stage 10, RNA in situ)
- KrT95D: (embryonic stage 9, RNA in situ); (embryonic stage 10, RNA in situ)
- l(1)G0004: (embryonic stage 10, RNA in situ); (embryonic stage 9, RNA in situ)
- l(1)sc: (embryonic stage 8, RNA in situ); (embryonic stage 10, RNA in situ); 2 more
- l(2)05287: (embryonic stage 7, RNA in situ); (embryonic stage 8, RNA in situ); 2 more
- l(2)09851: (embryonic stage 8, RNA in situ); (embryonic stage 7, RNA in situ); 2 more
- l(2)34Fd: (embryonic stage 8, RNA in situ); (embryonic stage 10, RNA in situ); 2 more
- l(2)37Cb: (embryonic stage 9, RNA in situ); (embryonic stage 10, RNA in situ)
- l(2)k01209: (embryonic stage 9, RNA in situ); (embryonic stage 10, RNA in situ); 2 more
- l(2)k09913: (embryonic stage 7, RNA in situ); (embryonic stage 10, RNA in situ); 2 more
- l(2)SH0834: (embryonic stage 10, RNA in situ); (embryonic stage 9, RNA in situ)
- l(3)04053: (embryonic stage 10, RNA in situ); (embryonic stage 9, RNA in situ); 2 more
- l(3)07882: (embryonic stage 8, RNA in situ); (embryonic stage 10, RNA in situ); 2 more
- l(3)neo38: (embryonic stage 7, RNA in situ); (embryonic stage 9, RNA in situ); 2 more
- La: (embryonic stage 7, RNA in situ); (embryonic stage 10, RNA in situ); 2 more
- lab: (embryonic stage 10, RNA in situ); (embryonic stage 7, RNA in situ); 2 more
- LanA: (embryonic stage 9, RNA in situ); (embryonic stage 10, RNA in situ); 2 more
- larp: (embryonic stage 8, RNA in situ); (embryonic stage 8, RNA in situ) PMID:10878606; 4 more
- Lime: (embryonic stage 10, RNA in situ); (embryonic stage 9, RNA in situ)
- Lint-O: (embryonic stage 10, RNA in situ); (embryonic stage 9, RNA in situ); 2 more
- lolal (lola like): (embryonic stage 7, RNA in situ); (embryonic stage 8, RNA in situ)
- ltl: (embryonic stage 7, RNA in situ); (embryonic stage 8, RNA in situ)
- M1BP (Motif 1 Binding Protein): (embryonic stage 7, RNA in situ); (embryonic stage 8, RNA in situ); 2 more
- mAcon1: (embryonic stage 8, RNA in situ); (embryonic stage 7, RNA in situ); 2 more
- Mad1: (embryonic stage 9, RNA in situ); (embryonic stage 10, RNA in situ); 2 more
- maf-S: (embryonic stage 9, RNA in situ); (embryonic stage 10, RNA in situ)
- mago: (embryonic stage 10, RNA in situ); (embryonic stage 9, RNA in situ)
- mars: (embryonic stage 9, RNA in situ); (embryonic stage 10, RNA in situ)
- mas: (embryonic stage 9, RNA in situ); (embryonic stage 7, RNA in situ); 2 more
- mask: (embryonic stage 8, RNA in situ); (embryonic stage 9, RNA in situ); 2 more
- Max (Max): (embryonic stage 10, RNA in situ); (embryonic stage 9, RNA in situ)
- mbc: (embryonic stage 10, RNA in situ); (embryonic stage 8, RNA in situ); 2 more
- Mcad: (embryonic stage 10, RNA in situ); (embryonic stage 9, RNA in situ)
- Mcm2: (embryonic stage 10, RNA in situ); (embryonic stage 8, RNA in situ); 2 more
- MED17: (embryonic stage 7, RNA in situ); (embryonic stage 8, RNA in situ); 2 more
- MED6: (embryonic stage 9, RNA in situ); (embryonic stage 10, RNA in situ)
- mEFG1: (embryonic stage 10, RNA in situ); (embryonic stage 7, RNA in situ); 2 more
- Mes2: (embryonic stage 7, RNA in situ); (embryonic stage 9, RNA in situ); 2 more
- MESR3: (embryonic stage 8, RNA in situ); (embryonic stage 9, RNA in situ); 2 more
- MESR4 (Misexpression suppressor of ras 4): (embryonic stage 10, RNA in situ); (embryonic stage 9, RNA in situ)
- mew: (embryonic stage 10, RNA in situ); (embryonic stage 8, RNA in situ); 2 more
- MFS14: (embryonic stage 9, RNA in situ); (embryonic stage 7, RNA in situ); 2 more
- mge: (embryonic stage 10, RNA in situ); (embryonic stage 9, RNA in situ)
- MICU1: (embryonic stage 10, RNA in situ); (embryonic stage 8, RNA in situ); 2 more
- milt: (embryonic stage 10, RNA in situ); (embryonic stage 8, RNA in situ); 2 more
- miple1: (embryonic stage 10, RNA in situ); (embryonic stage 9, RNA in situ)
- miple2: (embryonic stage 10, RNA in situ); (embryonic stage 9, RNA in situ)
- mir-184: (embryonic stage 9, RNA in situ) PMID:16330759; (embryonic stage 11, RNA in situ) PMID:16330759; 3 more
- mira (miranda): (embryonic stage 9, RNA in situ); (embryonic stage 10, RNA in situ)
- Miro: (embryonic stage 10, RNA in situ); (embryonic stage 7, RNA in situ); 2 more
- Mkk4: (embryonic stage 8, RNA in situ); (embryonic stage 10, RNA in situ); 2 more
- Mkp3: (embryonic stage 7, RNA in situ); (embryonic stage 8, RNA in situ)
- MME1: (embryonic stage 9, RNA in situ); (embryonic stage 8, RNA in situ); 2 more
- mod(mdg4) (modifier of mdg4): (embryonic stage 8, RNA in situ); (embryonic stage 7, RNA in situ)
- Mondo: (embryonic stage 7, RNA in situ); (embryonic stage 8, RNA in situ)
- moody: (embryonic stage 9, RNA in situ) PMID:14691551; (embryonic stage 9, RNA in situ); 1 more
- mor: (embryonic stage 9, RNA in situ); (embryonic stage 10, RNA in situ); 2 more
- mRpL14: (embryonic stage 10, RNA in situ); (embryonic stage 9, RNA in situ)
- mRpL2: (embryonic stage 10, RNA in situ); (embryonic stage 8, RNA in situ); 2 more
- mRpL22: (embryonic stage 10, RNA in situ); (embryonic stage 9, RNA in situ)
- mRpL23: (embryonic stage 10, RNA in situ); (embryonic stage 9, RNA in situ)
- mRpL27 (mitochondrial ribosomal protein L27): (embryonic stage 9, RNA in situ); (embryonic stage 10, RNA in situ)
- mRpL37: (embryonic stage 10, RNA in situ); (embryonic stage 8, RNA in situ); 2 more
- mRpL39: (embryonic stage 10, RNA in situ); (embryonic stage 9, RNA in situ); 2 more
- mRpL45: (embryonic stage 10, RNA in situ); (embryonic stage 9, RNA in situ)
- mRpL48: (embryonic stage 10, RNA in situ); (embryonic stage 9, RNA in situ)
- mRpL51: (embryonic stage 10, RNA in situ); (embryonic stage 8, RNA in situ); 2 more
- mRpL9: (embryonic stage 9, RNA in situ); (embryonic stage 10, RNA in situ)
- mRpS14: (embryonic stage 9, RNA in situ); (embryonic stage 10, RNA in situ)
- mRpS18A: (embryonic stage 10, RNA in situ); (embryonic stage 9, RNA in situ)
- mRpS26: (embryonic stage 8, RNA in situ); (embryonic stage 7, RNA in situ); 2 more
- mRpS28: (embryonic stage 10, RNA in situ); (embryonic stage 8, RNA in situ); 2 more
- mRpS30: (embryonic stage 9, RNA in situ); (embryonic stage 10, RNA in situ)
- mRpS7 (mitochondrial ribosomal protein S7): (embryonic stage 7, RNA in situ); (embryonic stage 9, RNA in situ); 2 more
- msk: (embryonic stage 9, RNA in situ); (embryonic stage 10, RNA in situ)
- MsrA: (embryonic stage 7, RNA in situ); (embryonic stage 8, RNA in situ)
- mtd: (embryonic stage 7, RNA in situ); (embryonic stage 8, RNA in situ); 2 more
- MTPAP (mitochondrial poly(A) polymerase): (embryonic stage 10, RNA in situ); (embryonic stage 9, RNA in situ)
- Muted: (embryonic stage 10, RNA in situ); (embryonic stage 9, RNA in situ); 2 more
- Myc: (embryonic stage 7, RNA in situ); (embryonic stage 10, RNA in situ); 2 more
- Myo31DF: (embryonic stage 10, RNA in situ); (embryonic stage 9, RNA in situ)
- nAChRalpha2: (embryonic stage 8, RNA in situ); (embryonic stage 7, RNA in situ)
- Nadk2 (NAD kinase 2, mitochondrial): (embryonic stage 8, RNA in situ); (embryonic stage 10, RNA in situ); 2 more
- Nap1: (embryonic stage 8, RNA in situ); (embryonic stage 10, RNA in situ); 2 more
- Nasp (Nuclear autoantigenic sperm protein): (embryonic stage 8, RNA in situ); (embryonic stage 7, RNA in situ)
- nclb: (embryonic stage 9, RNA in situ); (embryonic stage 10, RNA in situ); 2 more
